BP-554
Homo sapiens, Probes & Drugs

Targets (11):
- CYP1A2 (cytochrome P450 family 1 subfamily A member 2): biochemical pActivity 4.9
- CYP2C19 (cytochrome P450 family 2 subfamily C member 19): biochemical pActivity 5.3
- CYP2C9 (cytochrome P450 family 2 subfamily C member 9): biochemical pActivity 4.9
- CYP2D6 (cytochrome P450 family 2 subfamily D member 6 (gene/pseudogene)): biochemical pActivity 6.9
- CYP3A4 (cytochrome P450 family 3 subfamily A member 4): biochemical pActivity 5.5
- KMT2A (lysine methyltransferase 2A): biochemical pActivity 5.15
- LEF: biochemical pActivity 4.9
- MAPK1 (mitogen-activated protein kinase 1): biochemical pActivity 4.5
- MAPT (microtubule associated protein tau): biochemical pActivity 4.78
- MEN1 (menin 1): biochemical pActivity 5.15
- TSHR (thyroid stimulating hormone receptor): biochemical pActivity 4.9
